Organism: Drosophila melanogaster
Source: FlyBase phenotype annotations (phenotypic class, or the anatomical structure affected)

Genes whose perturbation gives this phenotype (1):
- Antp (Antennapedia): Antp<1> PMID:20056681

Phenotype: muscle cell of metathoracic dorsal acute muscle 3
Any muscle cell (FBbt:00005074) that is part of some metathoracic dorsal acute muscle 3 (FBbt:00058388).
Identifier: FBbt:00000557
Synonyms: muscle cell of metathoracic dorsal internal oblique muscle 3; T3 DA3 cell; T3 dio3 cell
Parent terms: is a muscle cell of mesothoracic dorsal acute muscle 3; is a metathoracic dorsal acute muscle cell; part of metathoracic dorsal acute muscle 3
